Organism: Homo sapiens
Source: DISEASES (Jensen lab), knowledge channel; confidence from 1 to 5

Genes annotated directly (4):
- ACTB (actin beta): confidence 2, AmyCo
- ACTG1 (actin gamma 1): confidence 2, AmyCo
- LGALS7 (galectin 7): confidence 2, AmyCo
- VHL (von Hippel-Lindau tumor suppressor): confidence 5, MedlinePlus

Genes annotated directly: confidence 4, AmyCo (4):
KRT1, KRT14, KRT5, PRL

Further genes annotated to more specific terms (29):
NF2 KRIT1 PIK3CA WWP1 TP53 HRAS CDKN2A SMARCB1 SEC23B CCM2 AKT1 MUTYH KLLN PHF21A EXT2 SDHC SDHD NOTCH1 LZTR1 SDHB PDCD10 GNAQ EXT1 APC LIFR
TEK FAT1 PTEN ALX4

Term: cell type benign neoplasm
A benign neoplasm that is classified by the type of cell or tissue from which it is derived.
Identifier: DOID:0060084
Parent terms: is a benign neoplasm; is a Neoplasms by Histologic Type
Child terms with annotated genes: hemangioma (16); chondroma (4); squamous cell neoplasm (13); neurilemmoma (3); adenoma (3)
